GO term: detection of pheromone
Species: Drosophila melanogaster
Database: Gene Ontology annotations
Description: The series of events in which a pheromone stimulus is received by a cell and converted into a molecular signal.
Identifier: GO:0043695
Parent terms: is a detection of chemical stimulus; is a response to pheromone
Aspect: biological process
Evidence codes: IEP expression pattern; IGI genetic interaction; IMP mutant phenotype

Genes annotated directly (17):
- CheA29a (Chemosensory protein A 29a): involved in, IEP PMID:11904775
- CheB38a (Chemosensory protein B 38a): involved in, IEP PMID:18952610
- CheB38b (Chemosensory protein B 38b): involved in, IEP PMID:18952610
- CheB38c (Chemosensory protein B 38c): involved in, IEP PMID:18952610
- CheB42a (Chemosensory protein B 42a): involved in, IEP PMID:11904775; IEP PMID:18952610
- CheB42b (Chemosensory protein B 42b): involved in, IEP PMID:18952610
- CheB42c (Chemosensory protein B 42c): involved in, IEP PMID:18952610
- CheB53a (Chemosensory protein B 53a): involved in, IEP PMID:18952610
- CheB53b (Chemosensory protein B 53b): involved in, IEP PMID:18952610
- CheB74a (Chemosensory protein B 74a): involved in, IEP PMID:18952610
- CheB93a (Chemosensory protein B 93a): involved in, IEP PMID:18952610
- CheB93b (Chemosensory protein B 93b): involved in, IEP PMID:18952610
- CheB98a (Chemosensory protein A 98a): involved in, IEP PMID:18952610
- Or67d (Odorant receptor 67d): involved in, IMP PMID:24623773
- ppk23 (pickpocket 23): involved in, IGI with ppk29, ppk25 PMID:30345606
- ppk25 (pickpocket 25): involved in, IGI with ppk23, ppk29 PMID:30345606
- ppk29 (pickpocket 29): involved in, IGI with ppk23, ppk25 PMID:30345606
